# Spondyloepimetaphyseal dysplasia, Isidor-Toutain type

Organism: Homo sapiens
Source: Orphanet rare diseases and associated genes

A rare primary bone dysplasia disorder characterized by normal birth length with early postnatal growth deficiency resulting in severe disproportionate short stature (with short trunk and limbs), severe genu varum, flexion contractures in the hips and lumbar hyperlordosis. Radiological findings reveal platyspondyly with central indentation of vertebral endplates, progressive and severe epimetaphyseal abnormalities that primarily affect the lower limbs and include very small, irregular proximal femoral and knee epiphyses, severe coxa vara, delayed ossification of proximal femoral epiphyses, and irregular distal femoral and proximal tibial metaphyses.

Associated genes (1):
- RPL13 (ribosomal protein L13): disease-causing germline mutation(s) (loss of function), PMID:31630789

Identifier: ORPHA:370015
Parent terms: is a Spondyloepiphyseal dysplasia and spondyloepimetaphyseal dysplasia
